Gene set: PMC2996947-1471-2164-11-419-S12.XLS-Sheet1-Table S8 Decreased Transcriptional Activity Of E2F1 E2F1
Species: Homo sapiens
Database: Enrichr library Rummagene transcription factors
Study: PMC2996947
Set type: gene sets mined from supplementary tables of open-access papers
Resource: https://rummagene.com/

Genes (87):
- GINS1 (GINS complex subunit 1)
- TIMELESS (timeless circadian regulator)
- RFC2 (replication factor C subunit 2)
- SRSF2 (serine and arginine rich splicing factor 2)
- RFC3 (replication factor C subunit 3)
- PCNA (proliferating cell nuclear antigen)
- CCNE1 (cyclin E1)
- MT1X (metallothionein 1X)
- TFRC (transferrin receptor)
- UNG (uracil DNA glycosylase)
- TOPBP1 (DNA topoisomerase II binding protein 1)
- DNMT1 (DNA methyltransferase 1)
- NDC80 (NDC80 kinetochore complex component)
- FH (fumarate hydratase)
- RAD51AP1 (RAD51 associated protein 1)
- HMGB2 (high mobility group box 2)
- CDK2 (cyclin dependent kinase 2)
- E2F8 (E2F transcription factor 8)
- BRCA1 (BRCA1 DNA repair associated)
- PTTG3P (pituitary tumor-transforming 3, pseudogene)
- CDC25A (cell division cycle 25A)
- TYMS (thymidylate synthetase)
- CDC20 (cell division cycle 20)
- NUCLEOLIN (nucleolin multifunctional protein)
- PRKDC (protein kinase, DNA-activated, catalytic subunit)
- CCNB1 (cyclin B1)
- CDC45 (cell division cycle 45)
- FEN1 (flap structure-specific endonuclease 1)
- CDC6 (cell division cycle 6)
- ARHGEF26 (Rho guanine nucleotide exchange factor 26)
- PRIM2 (DNA primase subunit 2)
- TTK (TTK protein kinase)
- UHRF1 (ubiquitin like with PHD and ring finger domains 1)
- TOP2A (DNA topoisomerase II alpha)
- MLH1 (mutL homolog 1)
- MCM3 (minichromosome maintenance complex component 3)
- MKI67 (marker of proliferation Ki-67)
- BUB1B (BUB1 mitotic checkpoint serine/threonine kinase B)
- RAD51 (RAD51 recombinase)
- PTTG2 (pituitary tumor-transforming 2)
- RRM2 (ribonucleotide reductase regulatory subunit M2)
- DUT (deoxyuridine triphosphatase)
- MT2A (metallothionein 2A)
- LMNB1 (lamin B1)
- PCLAF (PCNA clamp associated factor)
- MCM7 (minichromosome maintenance complex component 7)
- CASP2 (caspase 2)
- RFC4 (replication factor C subunit 4)
- EZH2 (enhancer of zeste 2 polycomb repressive complex 2 subunit)
- TK1 (thymidine kinase 1)
- CALM2 (calmodulin 2)
- POLA1 (DNA polymerase alpha 1, catalytic subunit)
- UMPS (uridine monophosphate synthetase)
- MCL1 (MCL1 apoptosis regulator, BCL2 family member)
- HLTF (helicase like transcription factor)
- CBX5 (chromobox 5)
- E2F7 (E2F transcription factor 7)
- CCND3 (cyclin D3)
- TRMT13 (tRNA methyltransferase 13)
- CDKN2C (cyclin dependent kinase inhibitor 2C)
- POLA2 (DNA polymerase alpha 2, accessory subunit)
- CCNA1 (cyclin A1)
- MCM10 (minichromosome maintenance 10 replication initiation factor)
- RRM1 (ribonucleotide reductase catalytic subunit M1)
- MCM5 (minichromosome maintenance complex component 5)
- HMGB1 (high mobility group box 1)
- RPA2 (replication protein A2)
- PMAIP1 (phorbol-12-myristate-13-acetate-induced protein 1)
- CYC1 (cytochrome c1)
- MCM6 (minichromosome maintenance complex component 6)
- SMC4 (structural maintenance of chromosomes 4)
- SIVA1 (SIVA1 apoptosis inducing factor)
- CCNA2 (cyclin A2)
- PRIM1 (DNA primase subunit 1)
- DBF4 (DBF4-CDC7 kinase regulatory subunit)
- CCNB2 (cyclin B2)
- DHFR2 (dihydrofolate reductase 2)
- E2F3 (E2F transcription factor 3)
- CDKN1A (cyclin dependent kinase inhibitor 1A)
- CHEK1 (checkpoint kinase 1)
- MSH2 (mutS homolog 2)
- DHFR (dihydrofolate reductase)
- KIFC1 (kinesin family member C1)
- LIG1 (DNA ligase 1)
- RAD54L (RAD54 like)
- PTTG1 (PTTG1 regulator of sister chromatid separation, securin)
- PSAT1 (phosphoserine aminotransferase 1)
